Organism: Homo sapiens
Source: Harmonizome dataset DisGeNET Gene-Disease Associations
Set type: disease
Association: gene-disease associations curated from genetic association studies
Measurement: genetic association by data aggregation from genome-wide association and other genetic association studies

Genes (10):
IMPACT ACAD8 STAT6 TNFRSF8 IL10RB ESR1 CABIN1 CXCL5 PTEN CRP

Set: Pediatric Ulcerative Colitis
Link: https://www.disgenet.org/browser/0/1/0/C2931173
